Organism: Danio rerio
Source: Alliance of Genome Resources disease annotations
Evidence codes: IEA electronic annotation

Associated genes (7):
- c3a.2 (complement C3a, tandem duplicate 2): marker via orthology, IEA based on C3 (Hsa)
- c3a.4 (complement C3a, tandem duplicate 4): marker via orthology, IEA based on C3 (Hsa)
- c3a.3 (complement C3a, tandem duplicate 3): marker via orthology, IEA based on C3 (Hsa)
- c3a.6 (complement C3a, tandem duplicate 6): marker via orthology, IEA based on C3 (Hsa)
- c3a.1 (complement C3a, tandem duplicate 1): marker via orthology, IEA based on C3 (Hsa)
- c3b.2 (complement C3b, tandem duplicate 2): marker via orthology, IEA based on C3 (Hsa)
- c3b.1 (complement C3b, tandem duplicate 1): marker via orthology, IEA based on C3 (Hsa)

Disease: arteriolosclerosis
An arteriosclerosis that is characterized by thickening of the wall of the small arteries and arterioles, caused by deposition of hyaline material in the wall or concentric smooth muscle wall hypertrophy, and results in lumen narrowing and tissue ischemia.
Identifier: DOID:5162
Synonyms: Arterioloscleroses
Parent terms: is a arteriosclerosis
